Phenotype: sneezing
Species: Mus musculus
Database: Mouse Genome Informatics, Mammalian Phenotype annotations of single-gene genotypes
Description: a semi-autonomous, convulsive expulsion of air from the lungs through the nose and mouth, usually caused by foreign particles irritating the nasal mucosa; a sneeze expels air forcibly from the mouth and nose in an explosive, audible, spasmodic involuntary action resulting chiefly from irritation of the nasal mucous membrane
Identifier: MP:0031089
Synonyms: sneeze; sternutation
Parent terms: is a abnormal respiratory system physiology

Genes whose perturbation gives this phenotype (2):
- Dnai1 (dynein axonemal intermediate chain 1): Dnai1<tm1.1Leo>/Dnai1<tm1.1Leo> PMID:20498047
- Ttll1 (tubulin tyrosine ligase-like 1): Ttll1<tm1Seto>/Ttll1<tm1Seto> PMID:20498047
